Uterine_Lucerna06_18genes
Homo sapiens, GeneSigDB

Table 1. Selected genes up-regulated or down-regulated by sustained EGR-1 expression as delineated from Affymetrix microarray analysis

Tissue: Uterine
Study organism: Human
Platform: affy_U133A
Source paper: PMID 16818645, Table11

Genes (18):
- APOE (apolipoprotein E)
- GADD45B (growth arrest and DNA damage inducible beta)
- TIMP3 (TIMP metallopeptidase inhibitor 3)
- CXCL14 (C-X-C motif chemokine ligand 14)
- SIVA1 (SIVA1 apoptosis inducing factor)
- NAB2 (NGFI-A binding protein 2)
- FLT1 (fms related receptor tyrosine kinase 1)
- TIMP1 (TIMP metallopeptidase inhibitor 1)
- NAB1 (NGFI-A binding protein 1)
- TGFB1 (transforming growth factor beta 1)
- JUND (JunD proto-oncogene, AP-1 transcription factor subunit)
- DUSP2 (dual specificity phosphatase 2)
- KISS1R (KISS1 receptor)
- KDR (kinase insert domain receptor)
- CDKN1C (cyclin dependent kinase inhibitor 1C)
- PLAU (plasminogen activator, urokinase)
- JUNB (JunB proto-oncogene, AP-1 transcription factor subunit)
- DEDD2 (death effector domain containing 2)
